GO term: I-kappaB/NF-kappaB complex
Species: Canis lupus familiaris
Database: Gene Ontology annotations
Description: A protein complex containing an inhibitory-kappaB (I-kappaB/IKB) protein and one or more copies of an NF-kappaB protein. In the resting state, NF-kappaB dimers are bound to I-kappaB proteins, sequestering NF-kappaB in the cytoplasm.
Identifier: GO:0033256
Parent terms: is a intracellular protein-containing complex
Child terms with annotated genes: Bcl3/NF-kappaB2 complex (2)
Aspect: cellular component
Evidence codes: IEA electronic annotation

Genes annotated directly (1):
- NFKBIA (NFKB inhibitor alpha): part of, IEA

Further genes annotated to more specific terms (2):
- BCL3 (BCL3 transcription coactivator)
- NFKB2 (nuclear factor kappa B subunit 2)
